Organism: Homo sapiens
Source: Harmonizome dataset HMDB Metabolites of Enzymes
Set type: metabolite
Association: protein-metabolite associations by manual literature curation
Measurement: association by literature curation

Genes (77):
- ATP10A (ATPase phospholipid transporting 10A (putative))
- SGMS1 (sphingomyelin synthase 1)
- PLSCR5 (phospholipid scramblase family member 5)
- ATP8B4 (ATPase phospholipid transporting 8B4 (putative))
- PLA2G1B (phospholipase A2 group IB)
- PLA2G4F (phospholipase A2 group IVF)
- PITPNM1 (phosphatidylinositol transfer protein membrane associated 1)
- PLD6 (phospholipase D family member 6)
- PNPLA6 (patatin like domain 6, lysophospholipase)
- CHKA (choline kinase alpha)
- LRAT (lecithin retinol acyltransferase)
- ATP8B2 (ATPase phospholipid transporting 8B2)
- PLA2G4E (phospholipase A2 group IVE)
- ATP10B (ATPase phospholipid transporting 10B (putative))
- LYPLA1 (lysophospholipase 1)
- PEBP4 (phosphatidylethanolamine binding protein 4)
- PLD4 (phospholipase D family member 4)
- PLA2G4D (phospholipase A2 group IVD)
- LPCAT1 (lysophosphatidylcholine acyltransferase 1)
- CEPT1 (choline/ethanolamine phosphotransferase 1)
- PLA2G3 (phospholipase A2 group III)
- PTDSS1 (phosphatidylserine synthase 1)
- PLA2G2A (phospholipase A2 group IIA)
- LPCAT3 (lysophosphatidylcholine acyltransferase 3)
- PLA2G10 (phospholipase A2 group X)
- PLSCR4 (phospholipid scramblase 4)
- PLSCR1 (phospholipid scramblase 1)
- PLA2G12A (phospholipase A2 group XIIA)
- PLA2G2C (phospholipase A2 group IIC)
- PLA2G2F (phospholipase A2 group IIF)
- BDH1 (3-hydroxybutyrate dehydrogenase 1)
- PLB1 (phospholipase B1)
- PEBP1 (phosphatidylethanolamine binding protein 1)
- ATP8B3 (ATPase phospholipid transporting 8B3)
- PITPNM2 (phosphatidylinositol transfer protein membrane associated 2)
- PITPNA (phosphatidylinositol transfer protein alpha)
- PLCD3 (phospholipase C delta 3)
- SCGB1A1 (secretoglobin family 1A member 1)
- PLD2 (phospholipase D2)
- ATP10D (ATPase phospholipid transporting 10D (putative))
- ABCB4 (ATP binding cassette subfamily B member 4)
- LYPLA2 (lysophospholipase 2)
- PEMT (phosphatidylethanolamine N-methyltransferase)
- ATP8A2 (ATPase phospholipid transporting 8A2)
- PLSCR2 (phospholipid scramblase 2)
- PLA2G4A (phospholipase A2 group IVA)
- SGMS2 (sphingomyelin synthase 2)
- PLA2G2D (phospholipase A2 group IID)
- CLC (Charcot-Leyden crystal galectin)
- LPCAT2 (lysophosphatidylcholine acyltransferase 2)
- PLA2G6 (phospholipase A2 group VI)
- ATP8A1 (ATPase phospholipid transporting 8A1)
- PLA2G2E (phospholipase A2 group IIE)
- PLTP (phospholipid transfer protein)
- ATP11B (ATPase phospholipid transporting 11B (putative))
- CHPT1 (choline phosphotransferase 1)
- ATP9A (ATPase phospholipid transporting 9A)
- PLD3 (phospholipase D family member 3)
- PLA2G4C (phospholipase A2 group IVC)
- ARFGAP1 (ARF GTPase activating protein 1)
- PLSCR3 (phospholipid scramblase 3)
- PITPNB (phosphatidylinositol transfer protein beta)
- ATP11C (ATPase phospholipid transporting 11C (ATP11C blood group))
- ATP11A (ATPase phospholipid transporting 11A)
- ATP8B1 (ATPase phospholipid transporting 8B1)
- PCTP (phosphatidylcholine transfer protein)
- PLA2G5 (phospholipase A2 group V)
- PLD1 (phospholipase D1)
- LCAT (lecithin-cholesterol acyltransferase)
- MOGAT2 (monoacylglycerol O-acyltransferase 2)
- PLA2G4B (phospholipase A2 group IVB)
- PITPNM3 (PITPNM family member 3)
- PCYT1B (phosphate cytidylyltransferase 1B, choline)
- APOA5 (apolipoprotein A5)
- PLA2G15 (phospholipase A2 group XV)
- PCYT1A (phosphate cytidylyltransferase 1A, choline)
- PLA2G12B (phospholipase A2 group XIIB)

Set: PC(18:3(6Z,9Z,12Z)/22:5(4Z,7Z,10Z,13Z,16Z))
Link: http://www.hmdb.ca/metabolites/HMDB08187
